Set: Hypospermia (MPATH:798)
Species: Mus musculus
Database: Enrichr library KOMP2 Mouse Phenotypes 2022
Set type: genes associated with a phenotype
Resource: https://www.mousephenotype.org/

Genes (10):
- Pcm1 (pericentriolar material 1)
- Gnpda1 (glucosamine-6-phosphate deaminase 1)
- Lrrc56 (leucine rich repeat containing 56)
- Abi2 (abl interactor 2)
- Cyrib (CYFIP related Rac1 interactor B)
- Mcidas (multiciliate differentiation and DNA synthesis associated cell cycle protein)
- Dnah2 (dynein, axonemal, heavy chain 2)
- Ptp4a2 (protein tyrosine phosphatase 4a2)
- Baz2a (bromodomain adjacent to zinc finger domain, 2A)
- Aimp1 (aminoacyl tRNA synthetase complex-interacting multifunctional protein 1)
